positive regulation of vascular endothelial growth factor signaling pathway
Danio rerio, ZFIN single-gene phenotypes, by affected structure or process

Any process that activates or increases the frequency, rate or extent of vascular endothelial growth factor signaling pathway.

Identifier: GO:1900748
Synonyms: activation of vascular endothelial growth factor signalling pathway; activation of VEGF signaling; activation of VEGF-activated signaling pathway; positive regulation of vascular endothelial growth factor signalling pathway; positive regulation of VEGF signaling; positive regulation of VEGF-activated signaling pathway
Parent terms: is a positive regulation of signal transduction; is a regulation of vascular endothelial growth factor signaling pathway
Regulates: positively regulates vascular endothelial growth factor signaling pathway
Aspect: biological process

Genes whose perturbation gives this phenotype (2):
- cds2 (CDP-diacylglycerol synthase (phosphatidate cytidylyltransferase) 2): (decreased occurrence) y1Tg + MO2-cds2 ZDB-PUB-120601-4
- vegfaa (vascular endothelial growth factor Aa): (decreased occurrence) y1Tg + MO3-vegfaa ZDB-PUB-120601-4
